Disease: Pancytopenia
Species: Homo sapiens
Database: DisGeNET, curated associations
UMLS: C0030312
Class: Disease or Syndrome

Associated genes (26):
- SLC46A1 (solute carrier family 46 member 1): score 0.60; CTD, GENOMICS_ENGLAND; 2 papers
- FANCD2 (FA complementation group D2): score 0.43; GENOMICS_ENGLAND; 1 papers
- FANCA (FA complementation group A): score 0.42; GENOMICS_ENGLAND; 2 papers
- DNAJC21 (DnaJ heat shock protein family (Hsp40) member C21): score 0.42; GENOMICS_ENGLAND; 2 papers
- FANCC (FA complementation group C): score 0.41; GENOMICS_ENGLAND; 3 papers
- DHFR (dihydrofolate reductase): score 0.40; CTD; 1 papers
- FANCE (FA complementation group E): score 0.40; GENOMICS_ENGLAND; 1 papers
- TCN2 (transcobalamin 2): score 0.40; GENOMICS_ENGLAND; 3 papers
- SLX4 (SLX4 structure-specific endonuclease subunit): score 0.40; GENOMICS_ENGLAND; 1 papers
- CSF3 (colony stimulating factor 3): score 0.35; CTD; 2 papers
- MECOM (MDS1 and EVI1 complex locus): score 0.34; CTD; 1 papers
- FANCG (FA complementation group G): score 0.32; GENOMICS_ENGLAND; 3 papers
- BRCA2 (BRCA2 DNA repair associated): score 0.31; GENOMICS_ENGLAND; 1 papers
- EPO (erythropoietin): score 0.31; CTD; 1 papers
- FANCM (FA complementation group M): score 0.31; GENOMICS_ENGLAND; 1 papers
- PALB2 (partner and localizer of BRCA2): score 0.31; GENOMICS_ENGLAND; 1 papers
- MYSM1 (Myb like, SWIRM and MPN domains 1): score 0.31; GENOMICS_ENGLAND; 1 papers
- FANCB (FA complementation group B): score 0.30; GENOMICS_ENGLAND; 1 papers
- FANCF (FA complementation group F): score 0.30; GENOMICS_ENGLAND; 1 papers
- RAD51C (RAD51 paralog C): score 0.30; GENOMICS_ENGLAND; 1 papers
- RPL27A (ribosomal protein L27a): score 0.30; CTD; 1 papers
- MOCOS (molybdenum cofactor sulfurase): score 0.30; CTD; 1 papers
- FANCL (FA complementation group L): score 0.30; GENOMICS_ENGLAND; 1 papers
- FANCI (FA complementation group I): score 0.30; GENOMICS_ENGLAND; 1 papers
- BRIP1 (BRCA1 interacting DNA helicase 1): score 0.30; GENOMICS_ENGLAND; 1 papers
- EXOC3L2 (exocyst complex component 3 like 2): score 0.30; GENOMICS_ENGLAND; 2 papers
